DisGeNET Gene-Disease Associations
Organism: Homo sapiens
Source: Harmonizome
Gene-disease associations sourced from curated repositories, GWAS catalogues, animal models and the scientific literature

Homozygous Acute Intermittent Porphyria: HMBS
Botryoid Rhabdomyosarcoma: KRAS
Saccular Aneurysm: ANGPTL6, COL3A1, ENG, MMP1, TGFBR3
Pleural Epithelioid Hemangioendothelioma: CAMTA1
African Hemochromatosis: TFRC
Superior Mesenteric Vein Thrombosis: PC, PROS1
T-Cell Lymphoma/Leukemia: POMC, SERPINH1
  A type of T-cell lymphoma in which cancerous T-cells may present in the blood (leukemia), lymph nodes (lymphoma), skin or in multiple areas. (Human Phenotype Ontology, HP_0005517)
Phobia, Specific: DDOST, FMR1, MCF2L, OPN1SW
Abnormal Respiratory Motile Cilium Morphology: DNAAF19, DNAAF2, DNAH5, DNAH7, DNAI1
  Abnormal arrangement of the structures of the axoneme, which is the cytoskeletal structure that forms the inner core of the motile cilium and displays a canonical 9 + 2 microtubular pattern of motile cilia studded with dynein arms. (Human Phenotype Ontology, HP_0005938)
Hunner'S Ulcer: CD274
Methylenetetrahydrofolate Reductase Deficiency: CYP7A1, IKZF2, MTHFR, NR1H4, SAA2
Congenital Thyroid Hypoplasia: EIF2AK3, PAX8, TPO, TSHR
Familial Lipoprotein Deficiency: APOB, LPL
Primary Syphilis: POLA1
  A syphilis that is the first stage of syphilis, marked by the development of a chancre, which is characterized by mononuclear leukocytic infiltration, macrophages, and lymphocytes. (Human Disease Ontology, DOID_4156)
Diaphyseal Medullary Stenosis With Bone Malignancy: MTAP
Comedocarcinoma, Noninfiltrating: SULF2, VEGFA
Ulcer Of Artery: HGF, VEGFA
Benign Supratentorial Neoplasms: PMS2
Chief Cell Adenocarcinoma: BHLHA15
Thrombosed Internal Hemorrhoids: NBN
Stiff Interphalangeal Joints: RECQL4
  Interphalangeal joint stiffness is a perceived sensation of tightness in the interphalangeal joints when attempting to move them after a period of inactivity. (Human Phenotype Ontology, HP_0005198)
Simple Buphthalmos: CYP1B1, FOXC1, TYR
Chronic Tophaceous Gout: ABCG2
46, Xx True Hermaphrodite: SRY, ZFY
Cone Dystrophy With Supernormal Rod Response: ERG, KCNV2, MFRP
Distorted Body Image: AGRP, ARTN, OPN1SW, SMS
Polymyositis Ossificans: CYP27B1, IL1A, IL1B, IL6, TNF
Progressive Cone Dystrophy: CNGA3, CNGB3, GNAT2, GUCA1A, PDE6C, RDH5
Fibrocystic Dysplasia Of Bone: FOS, TRIM37
Transitional Atrioventricular Canal Defect: DES
